NELFA (negative elongation factor complex member A) (part 2 of 4)
Homo sapiens, TFLink, small- and large-scale evidence

Targets, continued:
ELF3, ELF4, ELF5, ELK1, ELK3, ELK4, ELL, ELL2, ELL3, ELMO2, ELMOD2, ELMOD3, ELOA, ELOB, ELOC, ELOF1, ELOVL1, ELOVL3, ELOVL5, ELOVL6, ELOVL7, ELP1, ELP2, ELP3, ELP4,
ELP5, ELP6, EMC1, EMC10, EMC2, EMC3, EMC4, EMC6, EMC7, EMC8, EMC9, EMD, EME1, EME2, EMG1, EMID1, EML2, EML3, EML4, EML5, EML6, EMP1, EMP2, EMP3, EMSY,
ENAH, ENDOD1, ENDOG, ENDOV, ENGASE, ENKD1, ENKUR, ENO1, ENO3, ENOPH1, ENOSF1, ENOX2, ENPP1, ENPP3, ENPP4, ENPP5, ENSA, ENTPD2, ENTPD4, ENTPD5, ENTPD6, ENTPD7, ENTR1, ENTREP3, ENY2,
EOGT, EOLA1, EOLA2, EP300, EP400, EP400P1, EPAS1, EPB41, EPB41L2, EPB41L5, EPC1, EPC2, EPCAM, EPG5, EPHA2, EPHA7, EPHB3, EPHB4, EPHB6, EPHX1, EPHX2, EPM2A, EPM2AIP1, EPN1, EPN2,
EPN3, EPOR, EPPK1, EPRS1, EPS15, EPS15L1, EPS8, EPS8L1, EPS8L2, ERAL1, ERAP1, ERBB2, ERBIN, ERC1, ERCC1, ERCC2, ERCC3, ERCC4, ERCC5, ERCC6, ERCC6L, ERCC6L2, ERCC8, EREG, ERF,
ERFE, ERG, ERG28, ERGIC1, ERGIC2, ERGIC3, ERH, ERI1, ERI2, ERI3, ERICH1, ERICH6, ERLEC1, ERLIN1, ERLIN2, ERMAP, ERMARD, ERMP1, ERN1, ERO1A, ERO1B, ERP29, ERP44, ERRFI1, ERV3-1,
ERVK3-1, ESAM, ESCO1, ESCO2, ESD, ESF1, ESPL1, ESPN, ESR2, ESRP1, ESRP2, ESRRA, ESS2, ESYT1, ESYT2, ETAA1, ETF1, ETFA, ETFB, ETFBKMT, ETFDH, ETFRF1, ETHE1, ETNK1, ETNK2,
ETS1, ETS2, ETV1, ETV2, ETV3, ETV5, ETV6, EVC, EVC2, EVI5, EVI5L, EWSR1, EXD1, EXD2, EXD3, EXO1, EXO5, EXOC1, EXOC2, EXOC3, EXOC3L1, EXOC3L2, EXOC3L4, EXOC4, EXOC5,
EXOC6, EXOC6B, EXOC7, EXOC8, EXOG, EXOSC1, EXOSC10, EXOSC2, EXOSC3, EXOSC4, EXOSC5, EXOSC6, EXOSC7, EXOSC8, EXOSC9, EXPH5, EXT1, EXT2, EXTL2, EXTL3, EYA3, EZH1, EZH2, EZR, F11R,
F12, F2R, F8, FA2H, FAABTP, FAAP100, FAAP20, FAAP24, FABP5, FADD, FADS1, FADS2, FADS3, FAF1, FAF2, FAH, FAHD1, FAHD2A, FAIM, FAM107B, FAM110A, FAM111A, FAM111B, FAM114A1, FAM114A2,
FAM117A, FAM117B, FAM120A, FAM120AOS, FAM120B, FAM120C, FAM131A, FAM133B, FAM135A, FAM13A, FAM13B, FAM149B1, FAM151B, FAM156A, FAM161A, FAM161B, FAM162A, FAM168A, FAM168B, FAM171A2, FAM174A, FAM174B, FAM174C, FAM177A1, FAM178B,
FAM184A, FAM185A, FAM187A, FAM193A, FAM193B, FAM199X, FAM204A, FAM20B, FAM216A, FAM217B, FAM218A, FAM219A, FAM219B, FAM220A, FAM221B, FAM222A, FAM222B, FAM227A, FAM227B, FAM228B, FAM229B, FAM234A, FAM234B, FAM241A, FAM241B,
FAM24B, FAM32A, FAM3A, FAM3C, FAM43A, FAM47E, FAM50A, FAM53A, FAM53B, FAM53C, FAM76A, FAM76B, FAM78A, FAM78B, FAM81A, FAM86C1P, FAM89A, FAM89B, FAM8A1, FAM90A1, FAM91A1, FAN1, FANCA, FANCB, FANCC,
FANCD2, FANCE, FANCG, FANCI, FANCL, FANCM, FANK1, FAR1, FAR2, FARP2, FARS2, FARSA, FARSB, FAS, FASN, FASTK, FASTKD1, FASTKD2, FASTKD3, FASTKD4, FASTKD5, FAT1, FAU, FAXDC2, FBF1,
FBH1, FBL, FBLN1, FBN1, FBRS, FBRSL1, FBXL12, FBXL13, FBXL14, FBXL15, FBXL16, FBXL17, FBXL18, FBXL19, FBXL2, FBXL20, FBXL3, FBXL4, FBXL5, FBXL6, FBXL7, FBXL8, FBXL9P, FBXO11, FBXO15,
FBXO17, FBXO2, FBXO21, FBXO22, FBXO24, FBXO25, FBXO27, FBXO28, FBXO3, FBXO30, FBXO31, FBXO32, FBXO33, FBXO34, FBXO36, FBXO38, FBXO4, FBXO41, FBXO42, FBXO44, FBXO45, FBXO46, FBXO47, FBXO48, FBXO5,
FBXO6, FBXO7, FBXO8, FBXO9, FBXW11, FBXW2, FBXW5, FBXW7, FBXW8, FBXW9, FCF1, FCHO1, FCHO2, FCHSD1, FCHSD2, FCSK, FDFT1, FDPS, FDX2, FDXACB1, FDXR, FECH, FEM1A, FEM1B, FEM1C,
FEN1, FER, FERMT2, FERMT3, FERRY3, FEZ2, FGD1, FGD3, FGD4, FGD6, FGF11, FGF13, FGF2, FGF5, FGF9, FGFR1, FGFR1OP2, FGFR3, FGFR4, FGFRL1, FGGY, FH, FHDC1, FHIP1A, FHIP1B,
FHIP2A, FHIP2B, FHIT, FHL2, FHL3, FHOD1, FIBCD1, FIBP, FICD, FIG4, FIGN, FIGNL1, FILIP1L, FIP1L1, FIRRM, FIS1, FITM2, FIZ1, FKBP10, FKBP14, FKBP15, FKBP1A, FKBP2, FKBP3, FKBP4,
FKBP5, FKBP7, FKBP8, FKBP9, FKBPL, FKRP, FKTN, FLACC1, FLAD1, FLCN, FLII, FLNA, FLNB, FLNC, FLOT1, FLOT2, FLRT3, FLVCR1, FLYWCH1, FLYWCH2, FMC1, FMNL2, FMNL3, FMO5, FMR1,
FN3K, FN3KRP, FNBP1, FNBP1L, FNBP4, FNDC3A, FNDC3B, FNDC4, FNDC8, FNIP1, FNIP2, FNTA, FNTB, FOCAD, FOLR3, FOS, FOSB, FOSL1, FOSL2, FOXA1, FOXA3, FOXC1, FOXD1, FOXH1, FOXJ2,
FOXJ3, FOXK1, FOXK2, FOXL1, FOXL2, FOXL2NB, FOXM1, FOXN2, FOXO1, FOXO3, FOXO4, FOXP1, FOXP2, FOXP4, FOXQ1, FOXRED1, FOXRED2, FPGS, FPGT, FRA10AC1, FRAS1, FRAT1, FRAT2, FREM2, FRG1,
FRMD4A, FRMD5, FRMD8, FRRS1, FRS2, FRS3, FRYL, FSAF1, FSBP, FSCN1, FSD1, FSD1L, FSIP1, FSTL3, FTCDNL1, FTH1, FTL, FTO, FTSJ1, FTSJ3, FUBP1, FUBP3, FUCA1, FUCA2, FUNDC1,
FUNDC2, FUOM, FURIN, FUS, FUT1, FUT4, FUT8, FUT9, FUZ, FXN, FXR1, FXR2, FXYD5, FYCO1, FYN, FYRD1, FYTTD1, FZD1, FZD2, FZD3, FZD4, FZD5, FZD7, FZD8, FZD9,
FZR1, G0S2, G2E3, G3BP1, G3BP2, G6PC3, G6PD, GAA, GAB1, GAB2, GABARAP, GABARAPL1, GABARAPL2, GABBR1, GABPA, GABPB1, GABPB2, GABRB3, GABRE, GABRQ, GAD1, GADD45A, GADD45B, GADD45G, GADD45GIP1,
GAK, GAL, GALC, GALE, GALK1, GALK2, GALM, GALNS, GALNT1, GALNT10, GALNT11, GALNT12, GALNT18, GALNT2, GALNT4, GALNT6, GALNT7, GALT, GAMT, GAN, GANAB, GANC, GAPDH, GAPVD1, GAR1,
GAREM1, GAREM2, GARIN5A, GARNL3, GARRE1, GARS1, GART, GAS1, GAS2, GAS2L1, GAS2L3, GATA1, GATA2, GATA5, GATA6, GATAD1, GATAD2A, GATAD2B, GATB, GATC, GATD1, GATD3B, GATM, GBA1, GBA2,
GBF1, GBGT1, GBX2, GCA, GCAT, GCC1, GCC2, GCDH, GCFC2, GCH1, GCHFR, GCK, GCLC, GCLM, GCN1, GCSH, GDA, GDAP1, GDAP2, GDE1, GDF11, GDF15, GDF5, GDF9, GDI1,
GDI2, GDNF, GDPD1, GDPGP1, GEM, GEMIN2, GEMIN4, GEMIN5, GEMIN6, GEMIN7, GEMIN8, GEN1, GET1, GET3, GET4, GFER, GFI1B, GFM1, GFM2, GFOD1, GFOD2, GFPT1, GFPT2, GFUS, GGA1,
GGA2, GGA3, GGACT, GGCT, GGCX, GGH, GGNBP2, GGPS1, GGT1, GGT7, GHDC, GHR, GID4, GID8, GIGYF2, GIN1, GINS1, GINS2, GINS3, GINS4, GIPC1, GIPC2, GIPR, GIT1, GIT2,
GJC3, GK, GK5, GKAP1, GLA, GLB1, GLB1L, GLCCI1, GLCE, GLE1, GLG1, GLI1, GLI4, GLIPR2, GLMN, GLMP, GLO1, GLOD4, GLRX, GLRX2, GLRX3, GLRX5, GLS, GLT8D1, GLT8D2,
GLTP, GLUD1, GLUD2, GLUL, GLYCTK, GLYR1, GM2A, GMCL1, GMDS, GMEB1, GMEB2, GMFB, GMFG, GMIP, GMNN, GMPPA, GMPPB, GMPR, GMPR2, GMPS, GNA11, GNA12, GNA13, GNAI2, GNAI3,
GNAQ, GNAS, GNB1, GNB1L, GNB2, GNB4, GNE, GNG12, GNG5, GNG7, GNGT1, GNL1, GNL2, GNL3, GNL3L, GNMT, GNPAT, GNPDA1, GNPDA2, GNPNAT1, GNPTAB, GNPTG, GNS, GOLGA1, GOLGA2,
GOLGA3, GOLGA4, GOLGA5, GOLGA7, GOLGA8A, GOLGA8B, GOLGB1, GOLIM4, GOLM2, GOLPH3, GOLPH3L, GOLT1B, GON4L, GON7, GOPC, GORAB, GORASP1, GORASP2, GOSR1, GOSR2, GOT1, GOT2, GP6, GPAA1, GPALPP1,
GPAM, GPANK1, GPAT3, GPAT4, GPATCH11, GPATCH2, GPATCH2L, GPATCH3, GPATCH4, GPATCH8, GPBP1, GPBP1L1, GPC2, GPC4, GPC6, GPCPD1, GPD1L, GPD2, GPHN, GPHRA, GPHRB, GPI, GPKOW, GPN1, GPN2,
GPN3, GPR107, GPR108, GPR137, GPR137B, GPR137C, GPR146, GPR155, GPR158, GPR162, GPR176, GPR180, GPR19, GPR21, GPR3, GPR37, GPR39, GPR63, GPR85, GPRASP3, GPRC5A, GPRIN1, GPS1, GPS2, GPSM1,
GPSM2, GPSM3, GPT2, GPX1, GPX4, GRAMD1A, GRAMD1B, GRAMD2B, GRAMD4, GRB10, GRB2, GRB7, GRHL1, GRHL2, GRHPR, GRINA, GRIP1, GRIPAP1, GRK2, GRK3, GRK4, GRK5, GRK6, GRM7, GRN,
GRPEL1, GRPEL2, GRSF1, GRTP1, GRWD1, GSAP, GSDMA, GSDMD, GSDME, GSE1, GSK3A, GSK3B, GSKIP, GSN, GSPT1, GSPT2, GSR, GSS, GSTA4, GSTCD, GSTK1, GSTM2, GSTM3, GSTM4, GSTO1,
GSTO2, GSTP1, GSTZ1, GTF2A1, GTF2A2, GTF2B, GTF2E1, GTF2E2, GTF2F1, GTF2F2, GTF2H1, GTF2H2C, GTF2H3, GTF2H4, GTF2H5, GTF2I, GTF2IRD1, GTF3A, GTF3C1, GTF3C2, GTF3C3, GTF3C4, GTF3C5, GTF3C6, GTPBP1,
GTPBP10, GTPBP2, GTPBP3, GTPBP4, GTPBP6, GTPBP8, GTSE1, GTSF1, GUCD1, GUF1, GUK1, GULP1, GUSB, GVQW3, GXYLT1, GXYLT2, GYG1, GYPA, GYPB, GYPC, GYPE, GYS1, GZF1, H1-0, H1-10,
H1-2, H1-3, H1-4, H1-5, H2AC11, H2AC12, H2AC20, H2AC21, H2AC25, H2AC4, H2AC6, H2AC7, H2AJ, H2AX, H2AZ1, H2AZ2, H2BC11, H2BC12, H2BC13, H2BC15, H2BC17, H2BC18, H2BC21, H2BC26, H2BC3,
H2BC4, H2BC5, H2BC9, H3-3A, H3C1, H3C15, H4C1, H6PD, HABP4, HACD1, HACD2, HACD3, HACE1, HACL1, HACL2, HADH, HADHA, HADHB, HAGH, HAGHL, HAND2, HAP1, HAPSTR1, HARBI1, HARS1,
HARS2, HAS3, HASPIN, HAT1, HAUS1, HAUS2, HAUS3, HAUS4, HAUS5, HAUS6, HAUS7, HAUS8, HAVCR2, HAX1, HBA1, HBE1, HBEGF, HBG1, HBG2, HBM, HBP1, HBQ1, HBS1L, HBZ, HCCS,
HCFC1, HCFC1R1, HCFC2, HCLS1, HCN3, HCST, HDAC1, HDAC10, HDAC2, HDAC3, HDAC4, HDAC5, HDAC6, HDAC7, HDAC8, HDDC2, HDDC3, HDGF, HDGFL2, HDHD2, HDHD3, HDHD5, HDIP1, HDLBP, HEATR1,
HEATR3, HEATR5A, HEATR5B, HEATR6, HEBP1, HEBP2, HECA, HECTD1, HECTD2, HECTD3, HECTD4, HELB, HELLS, HELQ, HELZ, HELZ2, HEMK1, HENMT1, HEPH, HERC1, HERC3, HERC4, HERPUD1, HERPUD2, HES1,
HES2, HES4, HES6, HES7, HESX1, HEXA, HEXB, HEXD, HEXIM1, HEXIM2, HEY1, HEYL, HFM1, HGH1, HGS, HGSNAT, HHEX, HIBADH, HIBCH, HIC2, HIF1A, HIF1AN, HIGD1A, HIGD2A, HIGD2B,
HIKESHI, HILPDA, HINFP, HINT1, HINT2, HINT3, HIP1, HIP1R, HIPK1, HIPK2, HIPK3, HIRA, HIRIP3, HIVEP1, HJURP, HK1, HK2, HLA-A, HLA-B, HLA-C, HLA-DMA, HLCS, HLF, HLTF, HM13,
HMBOX1, HMBS, HMCES, HMG20A, HMG20B, HMGA1, HMGB1, HMGB2, HMGB3, HMGCL, HMGCR, HMGCS1, HMGN1, HMGN2, HMGN3, HMGN4, HMGN5, HMGXB3, HMGXB4, HMMR, HMOX1, HMOX2, HMX1, HMX3, HNMT,
HNRNPA0, HNRNPA1, HNRNPA2B1, HNRNPA3, HNRNPAB, HNRNPC, HNRNPD, HNRNPDL, HNRNPF, HNRNPH1, HNRNPH2, HNRNPH3, HNRNPK, HNRNPL, HNRNPLL, HNRNPM, HNRNPR, HNRNPU, HNRNPUL1, HNRNPUL2, HNRNPUL2-BSCL2, HOMER1, HOMER2, HOMER3, HOMEZ,
HOOK2, HOOK3, HOXA11, HOXA13, HOXA5, HOXA7, HOXB2, HOXB3, HOXB5, HOXB6, HOXB7, HOXB9, HOXC11, HOXC13, HOXC6, HOXC9, HOXD9, HP1BP3, HPCAL1, HPDL, HPF1, HPRT1, HPS1, HPS3, HPS4,
HPS5, HPS6, HRAS, HRH1, HROB, HS1BP3, HS2ST1, HS3ST3A1, HS3ST3B1, HS6ST1, HS6ST3, HSBP1, HSCB, HSD11B1L, HSD11B2, HSD17B10, HSD17B11, HSD17B12, HSD17B4, HSD17B6, HSD17B7, HSD17B8, HSD3B7, HSDL1, HSDL2,
HSF1, HSF2, HSF2BP, HSF4, HSP90AA1, HSP90AB1, HSP90B1, HSPA12A, HSPA13, HSPA14, HSPA1A, HSPA1B, HSPA1L, HSPA2, HSPA4, HSPA4L, HSPA5, HSPA6, HSPA8, HSPA9, HSPB1, HSPB6, HSPB8, HSPB9, HSPBAP1,
HSPBP1, HSPD1, HSPE1, HSPE1-MOB4, HSPG2, HSPH1, HTATIP2, HTATSF1, HTD2, HTRA2, HTT, HUS1, HUWE1, HYAL1, HYAL2, HYAL3, HYCC1, HYCC2, HYKK, HYLS1, HYOU1, HYPK, IARS1, IARS2, IBA57,
IBTK, ICA1, ICA1L, ICAM1, ICAM2, ICAM3, ICAM4, ICAM5, ICE1, ICE2, ICMT, ID1, ID2, ID3, ID4, IDE, IDH1, IDH2, IDH3A, IDH3B, IDH3G, IDI1, IDNK, IDS, IDUA,
IER2, IER3, IER3IP1, IER5, IER5L, IFI16, IFI27L1, IFI30, IFI35, IFI6, IFIH1, IFITM1, IFITM2, IFITM3, IFNAR1, IFNAR2, IFNGR1, IFNGR2, IFRD1, IFRD2, IFT122, IFT140, IFT172, IFT20, IFT22,
IFT25, IFT27, IFT38, IFT43, IFT46, IFT52, IFT54, IFT56, IFT57, IFT70A, IFT70B, IFT74, IFT80, IFT81, IFT88, IFTAP, IGBP1, IGF2BP1, IGF2BP2, IGF2BP3, IGF2R, IGFBP3, IGFBP4, IGFBP5, IGFBP6,
IGFBP7, IGFLR1, IGHMBP2, IGSF3, IGSF9, IGSF9B, IK, IKBIP, IKBKB, IKBKE, IKBKG, IKZF1, IKZF4, IKZF5, IL10RA, IL10RB, IL11RA, IL13RA1, IL17RA, IL17RB, IL17RC, IL18, IL18R1, IL18RAP, IL1R1,
IL1RAP, IL23A, IL23R, IL27RA, IL4I1, IL4R, IL5, IL5RA, IL6R, IL6ST, ILF2, ILF3, ILK, ILKAP, ILRUN, IMMP1L, IMMP2L, IMMT, IMP3, IMP4, IMPA1, IMPA2, IMPACT, IMPDH1, IMPDH2,
INAFM1, INCA1, INCENP, INF2, ING1, ING2, ING3, ING5, INIP, INKA1, INKA2, INO80, INO80B, INO80B-WBP1, INO80C, INO80D, INO80E, INPP4A, INPP5A, INPP5B, INPP5E, INPP5F, INPP5K, INPPL1, INSIG1,
INSIG2, INSM2, INTS1, INTS10, INTS11, INTS12, INTS13, INTS14, INTS15, INTS2, INTS3, INTS4, INTS5, INTS6, INTS6L, INTS7, INTS8, INTS9, INTU, INVS, IP6K1, IP6K2, IPMK, IPO11, IPO13,
IPO4, IPO5, IPO7, IPO8, IPO9, IPPK, IQANK1, IQCB1, IQCC, IQCE, IQCH, IQCK, IQGAP1, IQGAP3, IQSEC1, IQSEC2, IQUB, IRAG2, IRAK1, IRAK1BP1, IRAK2, IRAK4, IREB2, IRF1, IRF2,
IRF2BP1, IRF2BP2, IRF2BPL, IRF3, IRF6, IRF7, IRF9, IRGQ, IRS1, IRS2, IRX2, IRX2-DT, IRX3, IRX4, IRX5, ISCA1, ISCA2, ISCU, ISG15, ISG20L2, ISL2, ISLR2, ISOC1, ISOC2, IST1,
ISY1, ISYNA1, ITCH, ITFG1, ITFG2, ITGA2B, ITGA3, ITGA5, ITGA6, ITGA7, ITGAE, ITGAV, ITGB1, ITGB1BP1, ITGB3BP, ITGB4, ITGB5, ITGB8, ITK, ITM2B, ITM2C, ITPA, ITPK1, ITPKA, ITPKC,
ITPR1, ITPR2, ITPR3, ITPRID2, ITPRIP, ITPRIPL1, ITPRIPL2, ITSN1, ITSN2, IVD, IVNS1ABP, IWS1, IZUMO1, IZUMO4, JADE1, JADE2, JAG1, JAG2, JAGN1, JAK1, JAK2, JAM3, JARID2, JKAMP, JMJD1C,
JMJD4, JMJD6, JMJD7, JMJD8, JMY, JOSD1, JOSD2, JPH1, JPH2, JPT1, JPT2, JRK, JRKL, JSRP1, JTB, JUN, JUNB, JUND, JUP, KALRN, KANK1, KANK2, KANSL1, KANSL1L, KANSL2,
KANSL3, KANTR, KARS1, KASH5, KAT14, KAT2A, KAT5, KAT6A, KAT6B, KAT7, KAT8, KATNA1, KATNAL1, KATNAL2, KATNB1, KATNBL1, KATNIP, KAZALD1, KAZN, KBTBD2, KBTBD3, KBTBD4, KBTBD6, KBTBD7, KBTBD8,
KCMF1, KCNAB2, KCNB1, KCNC3, KCNG1, KCNG3, KCNH2, KCNH5, KCNH8, KCNJ4, KCNJ8, KCNK1, KCNK13, KCNK5, KCNK6, KCNN3, KCNN4, KCNQ4, KCTD1, KCTD10, KCTD11, KCTD12, KCTD13, KCTD15, KCTD16,
KCTD18, KCTD19, KCTD2, KCTD20, KCTD21, KCTD3, KCTD5, KCTD6, KCTD7, KCTD8, KCTD9, KDELR1, KDELR2, KDELR3, KDF1, KDM1A, KDM1B, KDM2A, KDM2B, KDM3A, KDM4A, KDM4B, KDM4C, KDM4D, KDM5A,
KDM5B, KDM5C, KDM6A, KDM6B, KDM7A, KDM8, KDSR, KEAP1, KEL, KGD4, KHDC1, KHDC4, KHDRBS1, KHDRBS3, KHK, KHNYN, KHSRP, KIAA0040, KIAA0232, KIAA0319L, KIAA0513, KIAA0586, KIAA0753, KIAA0825, KIAA1143,
KIAA1191, KIAA1328, KIAA1586, KIAA1671, KIAA1958, KIAA2013, KICS2, KIDINS220, KIF11, KIF13B, KIF14, KIF15, KIF16B, KIF18A, KIF18B, KIF1B, KIF1C, KIF20A, KIF20B, KIF21A, KIF21B, KIF22, KIF23, KIF27, KIF2A,
KIF2C, KIF3A, KIF3B, KIF4A, KIF5A, KIF5B, KIF5C, KIF9, KIFAP3, KIFBP, KIFC1, KIFC2, KIFC3, KIN, KIT, KITLG, KIZ, KLC1, KLC2, KLC4, KLF1, KLF10, KLF11, KLF13, KLF15,
KLF16, KLF2, KLF3, KLF4, KLF6, KLF7, KLF8, KLHDC1, KLHDC10, KLHDC2, KLHDC3, KLHDC4, KLHDC8B, KLHDC9, KLHL11, KLHL12, KLHL17, KLHL18, KLHL2, KLHL20, KLHL21, KLHL22, KLHL23, KLHL24, KLHL26,
KLHL27, KLHL28, KLHL29, KLHL32, KLHL35, KLHL36, KLHL42, KLHL5, KLHL7, KLHL8, KLHL9, KLK1, KLLN, KLRG1, KLRG2, KMO, KMT2A, KMT2B, KMT2C, KMT2D, KMT2E, KMT5A, KMT5B, KMT5C, KNL1,
KNOP1, KNSTRN, KNTC1, KPNA1, KPNA2, KPNA3, KPNA4, KPNA5, KPNA6, KPNB1, KRABD2, KRABD3, KRABD4, KRABD5, KRAS, KRCC1, KREMEN1, KREMEN2, KRI1, KRIT1, KRR1, KRT10, KRT10-AS1, KRT18, KRT19,
KRT8, KRT80, KRTCAP2, KSR1, KSR2, KTI12, KTN1, KXD1, KYAT1, KYAT3, KYNU, L2HGDH, L3HYPDH, L3MBTL1, L3MBTL2, LACTB, LACTB2, LAGE3, LAMA3, LAMA5, LAMB1, LAMB2, LAMC2, LAMP1, LAMP2,
LAMP3, LAMTOR1, LAMTOR2, LAMTOR3, LAMTOR4, LAMTOR5, LANCL1, LANCL2, LANCL3, LAP3, LAPTM4A, LAPTM4B, LARGE2, LARP1, LARP1B, LARP4, LARP4B, LARP7, LARS1, LARS2, LAS1L, LASP1, LATS1, LATS2, LBH,
LBHD1, LBR, LBX2, LCA5, LCA5L, LCLAT1, LCMT2, LCOR, LCORL, LCP1, LDAF1, LDAH, LDB1, LDHA, LDHB, LDHD, LDLR, LDLRAD3, LDLRAP1, LEF1, LEKR1, LEMD2, LEMD3, LENEP, LENG1,
LENG8, LEO1, LEPR, LEPROT, LEPROTL1, LETM1, LETM2, LETMD1, LFNG, LGALS1, LGALS3BP, LGALS8, LGMN, LGR4, LHPP, LHX6, LIAS, LIAT1, LIFR, LIG1, LIG3, LIG4, LIMA1, LIMD1, LIMK1,
LIMK2, LIMS1, LIN28B, LIN37, LIN52, LIN54, LIN7B, LIN7C, LIN9, LINC02693, LINS1, LIPA, LIPG, LIPH, LIPT1, LIPT2, LITAF, LIX1L, LLGL1, LLGL2, LLPH, LMAN1, LMAN2, LMAN2L, LMBR1,
LMBR1L, LMBRD1, LMBRD2, LMCD1, LMF1, LMF2, LMLN, LMNA, LMNB1, LMNB2, LMNTD2, LMO2, LMO4, LMTK2, LMTK3, LMX1B, LNP1, LNPEP, LNPK, LNX2, LOC102724159, LOC441493, LOC730098, LONP1, LONP2,
LONRF1, LONRF3, LPAR5, LPCAT1, LPCAT2, LPCAT3, LPCAT4, LPGAT1, LPIN1, LPIN2, LPIN3, LPL, LPXN, LRATD1, LRATD2, LRBA, LRCH1, LRCH3, LRCH4, LRFN4, LRG1, LRIF1, LRIG2, LRP1, LRP10,
LRP11, LRP12, LRP2BP, LRP3, LRP5, LRP5L, LRP6, LRP8, LRPAP1, LRPPRC, LRR1, LRRC1, LRRC14, LRRC20, LRRC23, LRRC24, LRRC27, LRRC28, LRRC36, LRRC37A3, LRRC37B, LRRC40, LRRC41, LRRC42, LRRC45,
LRRC46, LRRC47, LRRC49, LRRC56, LRRC57, LRRC58, LRRC59, LRRC61, LRRC63, LRRC75B, LRRC8A, LRRC8B, LRRC8C, LRRC8D, LRRC8E, LRRCC1, LRRFIP1, LRRFIP2, LRRIQ3, LRRN1, LRSAM1, LRTOMT, LRWD1, LSG1, LSM1,
LSM10, LSM11, LSM12, LSM14A, LSM14B, LSM2, LSM4, LSM5, LSM6, LSM7, LSM8, LSR, LSS, LTA4H, LTAP1, LTBP1, LTBP3, LTBP4, LTBR, LTK, LTN1, LTO1, LTV1, LUC7L, LUC7L2,
LUC7L3, LURAP1, LUZP1, LXN, LY6E, LYAR, LYL1, LYN, LYPD3, LYPD5, LYPD6, LYPLA1, LYPLA2, LYPLAL1, LYRM1, LYRM2, LYRM4, LYRM7, LYRM9, LYSET, LYSMD1, LYSMD2, LYSMD3, LYSMD4, LYST,
LYZ, LZIC, LZTFL1, LZTR1, LZTS1, LZTS2, M1AP, M6PR, MACF1, MACIR, MACO1, MACROD1, MACROH2A1, MACROH2A2, MAD1L1, MAD2L1, MAD2L1BP, MAD2L2, MADCAM1, MADD, MAEA, MAF1, MAFA, MAFB, MAFF,
MAFG, MAFK, MAGEA1, MAGEA12, MAGEA8, MAGEB1, MAGEB2, MAGEC1, MAGEC2, MAGED1, MAGEE1, MAGEF1, MAGEH1, MAGI1, MAGI3, MAGIX, MAGOH, MAGOHB, MAGT1, MAIP1, MAJIN, MAK, MAK16, MALSU1, MALT1,
MAMDC4, MAML1, MAML2, MAML3, MAN1A1, MAN1A2, MAN1B1, MAN2A1, MAN2A2, MAN2B1, MAN2B2, MAN2C1, MANBA, MANBAL, MANEA, MANEAL, MANF, MANSC1, MAP1A, MAP1B, MAP1LC3A, MAP1LC3B, MAP1LC3B2, MAP1S, MAP2,
MAP2K1, MAP2K2, MAP2K3, MAP2K4, MAP2K5, MAP2K7, MAP3K1, MAP3K10, MAP3K11, MAP3K12, MAP3K13, MAP3K14, MAP3K2, MAP3K20, MAP3K21, MAP3K3, MAP3K4, MAP3K5, MAP3K6, MAP3K7, MAP3K8, MAP3K9, MAP4, MAP4K1, MAP4K2,
MAP4K3, MAP4K4, MAP4K5, MAP7, MAP7D1, MAP7D3, MAPDA, MAPK1, MAPK12, MAPK14, MAPK1IP1L, MAPK3, MAPK6, MAPK7, MAPK8, MAPK8IP3, MAPK9, MAPKAP1, MAPKAPK2, MAPKAPK3, MAPKAPK5, MAPKBP1, MAPRE1, MAPRE2, MAPRE3,
MAPT, MARCHF2, MARCHF3, MARCHF5, MARCHF6, MARCHF7, MARCHF8, MARCKS, MARF1, MARK2, MARK3, MARK4, MARS1, MARS2, MARVELD1, MARVELD3, MASP2, MAST1, MAST2, MAST3, MAST4, MASTL, MAT2A, MAT2B, MATCAP1,
MATCAP2, MATK, MATR3, MAU2, MAVS, MAX, MAZ, MB21D2, MBD1, MBD2, MBD3, MBD3L1, MBD4, MBD5, MBD6, MBIP, MBLAC2, MBNL1, MBNL2, MBOAT1, MBOAT2, MBOAT7, MBTD1, MBTPS1, MBTPS2,
MCAM, MCAT, MCCC1, MCCC2, MCEE, MCF2L2, MCFD2, MCIDAS, MCL1, MCM10, MCM2, MCM3, MCM3AP, MCM4, MCM5, MCM6, MCM7, MCM8, MCM9, MCMBP, MCOLN1, MCPH1, MCRIP1, MCRIP2, MCRS1,
MCTS1, MCU, MCUB, MCUR1, MDC1, MDH1, MDH1B, MDH2, MDK, MDM2, MDM4, MDN1, MDP1, ME1, ME2, MEA1, MEAF6, MEAK7, MECOM, MECP2, MECR, MED1, MED10, MED11, MED12,
MED12L, MED13, MED13L, MED14, MED15, MED16, MED17, MED18, MED19, MED20, MED21, MED22, MED23, MED24, MED25, MED26, MED27, MED28, MED29, MED30, MED31, MED4, MED6, MED7, MED8,
MED9, MEF2A, MEF2B, MEF2C, MEF2D, MEGF6, MEGF8, MEGF9, MEIG1, MEIOB, MEIS1, MEIS2, MELK, MELTF, MEMO1, MEN1, MEOX1, MEPCE, MERTK, MESD, METAP1, METAP1D, METAP2, METRN, METRNL,
METTL1, METTL13, METTL14, METTL15, METTL16, METTL17, METTL18, METTL21A, METTL22, METTL23, METTL25, METTL25B, METTL26, METTL27, METTL2A, METTL2B, METTL3, METTL4, METTL5, METTL6, METTL8, METTL9, MEX3A, MEX3B, MEX3C,
MEX3D, MFAP3, MFAP3L, MFF, MFGE8, MFHAS1, MFN1, MFN2, MFSD1, MFSD11, MFSD12, MFSD2A, MFSD2B, MFSD8, MGA, MGAT1, MGAT2, MGAT3, MGAT4B, MGAT5, MGME1, MGMT, MGRN1, MGST1, MGST2,
MGST3, MIA2, MIA3, MIB1, MIB2, MICAL2, MICAL3, MICALL1, MICALL2, MICB, MICOS10, MICOS10-NBL1, MICOS13, MICU1, MICU2, MICU3, MID1, MID1IP1, MIDEAS, MIDN, MIEF1, MIEF2, MIEN1, MIER1, MIER2,
MIER3, MIF, MIF4GD, MIGA1, MIGA2, MIIP, MIMS1, MIMS2, MINDY1, MINDY2, MINDY3, MINDY4, MINK1, MINPP1, MIOS, MIPEP, MIPOL1, MIR9-1HG, MIS12, MIS18A, MIS18BP1, MISFA, MISO1, MISP, MISP3,
MITD1, MITF, MIX23, MKI67, MKKS, MKLN1, MKNK1, MKNK2, MKRN1, MKRN2, MKRN3, MKS1, MLEC, MLF1, MLF2, MLH1, MLH3, MLKL, MLLT1, MLLT10, MLLT6, MLST8, MLX, MLXIP, MLXIPL,
MLYCD, MMAB, MMACHC, MMADHC, MMD, MMP11, MMP15, MMP17, MMP24OS, MMRN2, MMS19, MMS22L, MMUT, MNAT1, MND1, MNMIP1, MNS1, MNT, MNX1, MOAP1, MOB1A, MOB1B, MOB3A, MOB3B, MOB3C,
MOB4, MOCOS, MOCS1, MOCS2, MOCS3, MOGS, MOK, MON1A, MON1B, MON2, MORC2, MORC3, MORF4L1, MORF4L2, MORN1, MORN2, MORN3, MORN4, MORN5, MOSMO, MOSPD1, MOSPD2, MOSPD3, MOV10, MPC1,
MPC2, MPDU1, MPDZ, MPG, MPHOSPH10, MPHOSPH6, MPHOSPH8, MPHOSPH9, MPI, MPLKIP, MPND, MPP1, MPP3, MPPE1, MPRIP, MPST, MPV17, MPV17L2, MPZ, MPZL1, MPZL3, MR1, MRAP2, MRAS, MRE11,
MREG, MRFAP1, MRFAP1L1, MRGBP, MRI1, MRM1, MRM2, MRM3, MRNIP, MROH1, MROH6, MROH8, MRPL1, MRPL10, MRPL11, MRPL12, MRPL13, MRPL14, MRPL15, MRPL16, MRPL17, MRPL18, MRPL19, MRPL2, MRPL20,
MRPL21, MRPL22, MRPL24, MRPL27, MRPL28, MRPL3, MRPL30, MRPL32, MRPL33, MRPL34, MRPL35, MRPL36, MRPL37, MRPL38, MRPL39, MRPL4, MRPL40, MRPL42, MRPL43, MRPL44, MRPL45, MRPL46, MRPL47, MRPL48, MRPL49,
MRPL50, MRPL51, MRPL52, MRPL53, MRPL54, MRPL55, MRPL57, MRPL58, MRPL9, MRPS10, MRPS11, MRPS12, MRPS14, MRPS15, MRPS16, MRPS17, MRPS18A, MRPS18B, MRPS18C, MRPS2, MRPS21, MRPS22, MRPS23, MRPS24, MRPS25,
MRPS26, MRPS27, MRPS28, MRPS30, MRPS31, MRPS33, MRPS34, MRPS35, MRPS5, MRPS6, MRPS7, MRPS9, MRRF, MRS2, MRTFA, MRTFB, MRTO4, MS4A13, MSANTD2, MSANTD3, MSANTD4, MSH2, MSH3, MSH5, MSH6,
MSI2, MSL1, MSL2, MSL3, MSMO1, MSN, MSRA, MSRB1, MSRB2, MST1, MST1R, MSTO1, MSX1, MSX2, MT-ND1, MT-ND4, MT-ND5, MT-ND6, MT1E, MT1X, MT2A, MTA1, MTA2, MTA3, MTAP,
MTARC1, MTARC2, MTBP, MTCH1, MTCH2, MTCL1, MTCL2, MTCP1, MTDH, MTERF1, MTERF2, MTERF3, MTERF4, MTF1, MTF2, MTFMT, MTFP1, MTFR1, MTFR1L, MTFR2, MTG1, MTG2, MTHFD1, MTHFD1L, MTHFD2,
MTHFD2L, MTHFR, MTHFS, MTHFSD, MTIF2, MTIF3, MTLN, MTM1, MTMR1, MTMR10, MTMR12, MTMR14, MTMR2, MTMR3, MTMR4, MTMR8, MTMR9, MTNAP1, MTO1, MTOR, MTPAP, MTPN, MTR, MTRES1, MTREX,
MTRF1, MTRF1L, MTRFR, MTRR, MTSS1, MTSS2, MTTP, MTURN, MTX1, MTX2, MUC1, MUL1, MUS81, MUTYH, MVB12A, MVD, MVK, MXD1, MXD4, MXI1, MXRA5, MXRA7, MYADM, MYB, MYBBP1A,
MYBL1, MYBL2, MYC, MYCBP, MYCBP2, MYCL, MYD88, MYDGF, MYEOV, MYG1, MYH10, MYH14, MYH9, MYL11, MYL12A, MYL12B, MYL4, MYL5, MYL6, MYL6B, MYLIP, MYNN, MYO10, MYO16, MYO18A,
MYO19, MYO1B, MYO1C, MYO1D, MYO1E, MYO6, MYO9A, MYO9B, MYOF, MYOM2, MYORG, MYPOP, MYRF, MYSM1, MZF1, MZT1, MZT2A, MZT2B, N4BP1, N4BP2, N4BP2L2, N4BP3, NAA10, NAA11, NAA15,
NAA16, NAA20, NAA25, NAA30, NAA35, NAA38, NAA40, NAA50, NAA60, NAA80, NAAA, NAALADL2, NAB1, NAB2, NABP1, NABP2, NACA, NACC1, NACC2, NADK, NADK2, NADSYN1, NAE1, NAF1, NAGA
